Organism: Homo sapiens
Source: Enrichr library CellMarker 2024
Set type: marker genes of a cell type
Resource: http://bio-bigdata.hrbmu.edu.cn/CellMarker/

Genes (9):
- CD163 (CD163 molecule)
- CD68 (CD68 molecule)
- CSF1R (colony stimulating factor 1 receptor)
- IL10 (interleukin 10)
- MRC1 (mannose receptor C-type 1)
- MS4A4A (membrane spanning 4-domains A4A)
- MSR1 (macrophage scavenger receptor 1)
- TGFB1 (transforming growth factor beta 1)
- VSIG4 (V-set and immunoglobulin domain containing 4)

Gene set: M2 Macrophage Brain Human
